# response to antibiotic

Organism: Bos taurus
Source: Gene Ontology annotations
Aspect: biological process
Evidence codes: IEA electronic annotation; ISS sequence or structural similarity

Any process that results in a change in state or activity of a cell or an organism (in terms of movement, secretion, enzyme production, gene expression, etc.) as a result of an antibiotic stimulus. An antibiotic is a chemical substance produced by a microorganism which has the capacity to inhibit the growth of or to kill other microorganisms.

Genes annotated directly (2):
- HSP90AA1 (heat shock protein 90 alpha family class A member 1): involved in, ISS
- HYAL1 (hyaluronidase 1): involved in, IEA; ISS

Genes annotated directly: involved in, IEA (5):
MDM2 HYAL3 VPS54 HPSE ZC3H8

Further genes annotated to more specific terms (2):
CRIP1, MEF2C

Identifier: GO:0046677
Parent terms: is a response to chemical
Child terms with annotated genes: response to trichostatin A (1); cellular response to antibiotic (2)
